GO term: intracellularly cyclic nucleotide-activated monoatomic cation channel activity
Species: Mus musculus
Database: Gene Ontology annotations
Description: Enables the transmembrane transfer of a monoatomic cation by a channel that opens when intracellular cyclic nucleotide has been bound by the channel complex or one of its constituent parts.
Identifier: GO:0005221
Synonyms: intracellular cyclic nucleotide activated monoatomic cation channel activity; intracellular cyclic nucleotide-activated monoatomic cation channel activity
Parent terms: is a intracellularly ligand-gated monoatomic ion channel activity; is a cyclic nucleotide-activated monoatomic ion channel activity; is a ligand-gated monoatomic cation channel activity
Child terms with annotated genes: intracellularly cAMP-activated cation channel activity (9); intracellularly cGMP-activated cation channel activity (7)
Aspect: molecular function
Evidence codes: IEA electronic annotation; IPI physical interaction; ISO sequence orthology

Genes annotated directly (3):
- Cnga3 (cyclic nucleotide gated channel alpha 3): enables, IPI with Cngb3 PMID:10662822; IEA
- Cnga4 (cyclic nucleotide gated channel alpha 4): enables, IEA; ISO
- Pex5l (peroxisomal biogenesis factor 5-like): enables, ISO

Genes annotated directly: enables, IEA (4):
- Cnga1 (cyclic nucleotide gated channel alpha 1)
- Cnga2 (cyclic nucleotide gated channel alpha 2)
- Cngb1 (cyclic nucleotide gated channel beta 1)
- Cngb3 (cyclic nucleotide gated channel beta 3)

Further genes annotated to more specific terms (4):
Aqp1, Hcn1, Hcn2, Hcn4
